Organism: Danio rerio
Source: FishEnrichr library GO Biological Process GeneRIF Predicted zscore
Set type: genes predicted for the term from their co-expression with genes already linked to it

Genes (96):
actc2 actn2b adgra2 ahr2 alcama aqp8a.1 avpr1aa bmp10 cav1 cdh2 cdh5 cdon col18a1a dtnba dusp6 dysf ednraa eng fbn3 fermt2 fgf3 fgfrl1a flt1 foxc1a foxc1b
foxo4 gas6 gata4 gata5 gata6 gna12a heg1 hmcn2 hsp90aa1.1 hspb11 hspb7 il6st inppl1a itga5 jam3b kank3 kcnh6a kdr kdrl lamb1a ldb3a lrp5 lrrc39 ltbp3 macf1a
mcamb mef2ca meis1b mical2a mical2b mmp15b msna msrb3 mustn1b myh10 myo18ab myo1cb myo1ea nkx2-5 notch1b nppa nppb plekha7a plod1a popdc1 popdc2 ppp2r3a rbm24a rhoua rnf207b
rock2a slit3 smad1 smyd1b spry4 tbx20 tbx5a tgfb2 tgfb3 tie1 tmem88a tnnt2a tpm4a trim63a trpv4 unc45b vclb vgll4b wwtr1 yap1 zeb1b

Gene set: ventricular cardiac muscle cell differentiation (GO:0055012)
